Organism: Rattus norvegicus
Source: Gene Ontology annotations
Aspect: molecular function
Evidence codes: ISO sequence orthology

Genes annotated directly (1):
- Ugt1a6a (UDP glucuronosyltransferase family 1 member A6a): enables, ISO

GO term: alpha-glucuronidase activity
Catalysis of the reaction: an alpha-D-glucuronoside + H2O = an alcohol + D-glucuronate.
Identifier: GO:0046559
Parent terms: is a glucuronidase activity
